Transcription factor: AHRR (aryl hydrocarbon receptor repressor)
Organism: Homo sapiens
Source: TFLink, small- and large-scale evidence

Targets (1136):
PLEC, TEDC1, ZNF141, GULP1, ENPP3, SF3B2, DEPDC4, TTC9C, GTF3C6, AK2, B3GALNT1, CREBRF, PTRH2, FOXJ3, H4C1, EPHA3, KIF3A, C1QBP, MED16, LRFN2, SV2C, LRIG2, TMEM167B, STMN3, RAD1,
RPL22L1, VDR, NME1, TMED10, GPRC5C, RAD9A, RAD50, PEAK1, CNBD2, UBE2V2, NUDCD1, BCAS4, CADPS, KIAA1958, MDH1B, SACK1B, PRCP, CCDC146, ZSCAN9, NOB1, EIF4A1, ILK, SPAG17, PTK2B, ESCO1,
P2RY6, GRK6, SAAL1, DNAJB2, SUN1, KANSL3, TGFB3, NUP58, PHACTR2, TCF25, CIPC, NSMAF, HMGN4, NDUFC2, S100PBP, CEP83, POLR3B, CREBBP, NPRL2, SEC16A, PRKRIP1, SGO2, SMARCD2, USPL1, SAC3D1,
SPATA2, PANK1, GRHL2, ATP1B3, KCNIP2, ICAM5, ZNF16, PIK3R1, KCNK2, SEPTIN1, EML6, SNX14, SP1, RYBP, POP1, ATP6V0E2, SGF29, CHN2, USP12, SZRD1, NRF1, DTWD1, PCBP2, MRPS18A, COX17,
CGRRF1, SLC29A2, AXDND1, GANAB, CDC50A, ARID2, RNF139, DORIP1, RARG, TSPYL2, RPL22, FBL, ZNF544, HNRNPUL1, ZMYND8, FAH, CAPZA2, RPSA, ARRB2, CTSA, MFSD1, NISCH, BRIX1, GPALPP1, DDHD1,
SFXN2, PRRT1B, IGF1R, SPICE1, AIFM1, BFSP1, ZNF35, ZIC2, EXOSC6, SS18, SMAP1, PPP4R3A, TCP11L2, PUS10, GPN3, EIF2B1, TRIM37, SLC2A11, HIPK1, HMGXB3, ANAPC2, C17orf67, ZNF669, VEGFA, KNL1,
FOXN2, KDM3A, IDH3A, NDUFA12, SNX16, SPATS2L, PNPO, CFAP251, RBBP8, NRK, NR4A2, RASSF1, SFT2D3, ABHD11, MAGOHB, RERG, GLUL, PSMB6, NFYA, PFAS, RPAP3, TAF2, DHRS13, SWT1, COQ4,
SLIRP, UBE2F, SEC63, AHCTF1, SLC25A45, PPP3R1, ADAMTS9, TBC1D13, COX16, NEK8, HPS3, H3-3A, PTGES2, ZNF770, WDR26, HMG20A, ACP2, GTF2E1, ZNF275, REXO4, MIS18BP1, CUL9, POLR3G, FAAH, MBLAC2,
ATP2A2, MAP1LC3B, NADSYN1, BMP7, LAPTM4B, CDK20, MEIS2, SPG21, RABL3, ARFRP1, DCAF11, VPS45, TBC1D15, RPRM, TMEM39A, FYN, PLD1, HECTD1, SNX11, RIPOR2, DSTN, WDR59, MB21D2, PLCB1, LPIN3,
TMEM106B, AP4E1, HARS1, ZNF646, DDX3X, VPS52, SNX12, AKAP10, ELF2, PABPC1, CSDE1, ZNF510, PET117, DNAJB4, RIN1, GTF2A1, SETMAR, ZNF223, MIDEAS, TMEM248, LRP12, ATXN1, ERBIN, PPP1R14B, COPS4,
CCT4, EED, INHA, EMD, ELOC, SLC16A7, TMSB15A, CMTM3, VPS26C, CACYBP, GZF1, CCDC97, BOLA1, PPP1R21, NEDD1, APBB3, NAAA, ZSCAN32, ZER1, FAM124A, ZNF419, CDC14B, KSR2, RELA, TGFA,
ADH5, CISD2, NRP1, MZT2A, SLC9A6, CDC20, IQANK1, PEX13, SIKE1, MARCHF6, HIKESHI, IRF3, RAD51C, SLFN5, HEG1, CNOT9, GLS, TMEM266, COA6, HNRNPH1, LRRC27, CUL1, TIGD2, STAT1, MCL1,
ACAN, APEH, APRT, RIPK4, RCC2, EIF3B, OSBPL10, KATNBL1, MRPL44, SLC7A1, EVA1B, SLC2A4RG, ZNF581, SIPA1L1, PDS5A, CDC42EP3, STAT6, TBC1D19, CDON, PPP1R15B, CLK3, MLH1, MSL2, ERLIN2, SMPD2,
C21orf58, FBXO27, ZNF311, ARAF, PTCD3, ATF7IP, BRIP1, ID3, ZNF780A, RBBP8NL, OXCT1, CAV2, POLR3E, WDR33, SPIN1, SPRING, USP38, HBP1, FAM216A, DPP9, CCDC88C, AMZ2, BICRAL, AKNAD1, IFFO2,
HUNK, AP5B1, EID2B, FBXO31, TLK2, MAP3K9, SRCAP, CENPP, OXA1L, RANBP2, REV3L, TPRN, ISL2, ZNF260, SUSD6, DDX43, RNFT2, BCAS1, FCHSD2, ADGRF4, ANAPC13, NIPA1, PEX26, SLC9A8, GATA6,
RRP12, PARP1, ZNF519, ULBP3, UBR5, CPSF4, RBM17, CAND1, JUN, SLC25A5, TBX3, DDIAS, SLC44A1, TMEM185A, TRIB1, LARP4B, OS9, SPRED1, ELMOD3, LPP, ING3, RBM28, FGFR1OP2, RPRD1B, OTUB1,
HSPE1-MOB4, BCORL1, LHFPL6, TUBA1B, SLC60A2, NONO, NFE2L2, STAM2, WDR37, SMC2, ZDHHC6, SERTAD2, ASCC2, DDX39B, SOS1, GOLGA4, PGBD3, EIF1, CAT, AZIN1, H2AX, ZNF860, ZNF652, MYNN, SLC38A1,
YARS1, KLC3, RUNX1T1, JARID2, SBNO1, MYBL1, ACTMAP, DNASE1, LARGE1, ZBTB14, MORF4L2, TUFT1, MED23, BRK1, SACK1H, GREB1, FAM174B, ANKRD9, TBCA, CIART, IARS1, GVQW3, KCNN4, GRIA2, GABPB1,
ZKSCAN8, CHD1L, OARD1, C19orf53, ERBB2, FHIP1A, DTX4, RSU1, TBX1, AKR1E2, GLRX5, DCLRE1C, ATXN7, FAM185A, TIGD6, WDR36, EHBP1L1, PTMA, PSMC2, SMAP2, MLF1, GPANK1, DPY19L3, PPP1R13B, C2orf42,
LMAN1L, FANCI, TMEM69, PSPC1, ZNF280D, USP37, NCEH1, MT-CYB, CHSY1, SOX6, TBC1D9B, C5orf24, ZNF687, ATXN7L3, POR, POLR2L, NOD1, POLR1E, TLCD1, GHR, RALGAPA2, BTD, TUBB4B, CYP1A1, AGXT,
MACROD2, BUD31, ARRDC2, RPS18, ZBTB12, TXNL1, PCBP3, MT-ND1, METTL2A, IFT25, NADK2, SDCBP, CDKN1B, GPSM2, GPC4, RSBN1, SRBD1, STIP1, SEMA4C, CCDC174, ZNF148, ZNF23, CTDP1, BMPR1A, ZNFX1,
SLC30A1, MAPK6, KLF10, SNRNP25, HOXC8, CELSR3, SEC22B, ERP29, ZNF536, TBC1D25, RABGAP1L, THAP12, SPIRE2, SLC1A5, CUTA, TENT5A, VIRMA, ARHGEF1, ATG12, SCYL2, CD302, DYNLL1, CEP112, HS3ST3B1, ACTR2,
OVOL1, NSG2, PLCG1, MDH1, FIS1, MPIG6B, ORC2, RIDA, FUBP1, PGRMC2, TMTC2, RPS10-NUDT3, SCAND1, FAM227B, ANKRD12, STC2, THOC7, SRSF1, DECR2, JMJD6, TMEM259, H2BC15, HDAC5, KAT14, MIB2,
BAMBI, GLCCI1, DENND2C, LTA4H, SNUPN, PIK3R3, RPL18, SEC11A, TMSB15B, PCNT, TBC1D22A, ITPR1, FASTKD2, VAPA, ALKBH5, ZNF101, COMMD1, ARL16, SPHK2, UBE2N, ARHGAP5, GAD1, CTTN, DKC1, LARP1,
UBE2F-SCLY, RPL26L1, TOP3B, ZHX1-C8orf76, ANKFY1, SETD9, ERLN, GPR19, ANG, MTF1, GNAQ, PWP1, NUF2, IL6ST, PRKAB2, RRP8, NEURL2, SELENBP1, HOXA6, CDCA7L, AJUBA, EBAG9, SLC25A30, CNOT2, PRELP,
VTI1A, GAS2L3, MCM4, WDR54, HMGCL, NSUN4, NES, LGR4, ACSF3, R3HDM2, ALKBH8, POLR1A, PROSER2, ZMIZ1, KIF23, EXD2, NSMCE4A, THOC2, HSPE1, KCTD9, AP3S1, KNSTRN, ARL4A, RNF150, SIL1,
TRMT10C, ZHX1, SCIN, PTGES3, ZNF331, E2F7, DHX15, TUBE1, ZNF750, CCDC59, NCK2, CD63, PIAS3, SORBS3, LDAH, ATF3, PWWP2A, FOSL2, NECTIN4, UBTF, RNF121, ZNF398, SCAP, GLB1L2, TIA1,
NOL8, HM13, RSAD1, IL5, TRMT1L, SLC3A2, FTSJ1, CABP1, CRTC2, PPM1D, NAMPT, TIMM8A, TRIM9, SOCS3, ARHGEF9, HES1, ADARB1, TIPIN, RUFY1, PRDM10, HELQ, SUPT5H, MAPKAPK5, PIERCE1, AHRR,
TRIM35, HSPA6, SAR1B, CLDN12, DTNA, TTC5, SEPHS1, MRFAP1, IBA57, IFRD1, RBIS, TMEM177, SYBU, RTEL1, RRN3, CYREN, EPS8, DEK, SMPDL3A, USP1, C1orf216, RPS10, APPBP2, CPT1A, MAGED1,
FBXW5, CPEB4, MRPS2, AP3M2, CTNNA1, ZFTRAF1, PTP4A1, LRCH3, STON1, NIPSNAP3A, ESRP1, SMARCC2, CHCHD7, CIT, CDYL, HEXA, AKT1, PLAG1, PIPOX, PAFAH1B1, NME2, ZNF174, FAS, PTCD1, CA13,
PRMT9, PDAP1, SYNPR, PDP1, ZNRF1, RPS6KB1, PPOX, RAB11A, UBE2S, MBTPS1, KAT2B, THEM4, PHF3, RASA3, WDR73, FBXL12, POLG2, ZNF234, C7orf25, SLC30A6, PHOSPHO1, PAFAH2, RIC8A, SECTM1, RNH1,
ING5, DNAJB5, EEF1D, LMO7, RBM18, BRWD1, BMP4, PNRC1, COP1, CEP63, CFAP418, MAX, OSBPL6, TTLL4, SNX8, NUFIP1, PSMD9, POLR3K, FGF11, ALG8, APMAP, UQCC6, PPIH, BATF, TTI1,
EXT1, BMI1, TMEM123, PSMD6, SALL4, SUGCT, RCOR1, TUBA4A, DTWD2, AGFG2, GNG12, UBE2D3, DCAF4, NQO1, PRKCD, ATXN7L1, TRUB2, CPLANE2, AXIN2, NUDT17, PSMB4, TGIF1, MRRF, CYP26A1, DGLUCY,
TPRA1, HLA-A, B4GAT1, HNRNPDL, INPP4B, BCL7A, KDM5B, TAF13, PPP1R11, SNRNP48, SLC6A6, DEPDC1B, MOCS2, INTS13, LYSMD3, EIF4G2, CD22, PRTFDC1, ZC3H10, FKBP9, RGS5, APBA2, DHX40, VPS37B, GET4,
CNNM2, PPP4R2, PPIA, KIFC2, HSPD1, ERCC6L2, YWHAG, HSP90B1, PNPLA8, P4HB, SRPK1, RHOA, ESYT1, TFF1, RGS20, TMBIM1, PIR, BHLHE40, MYH9, NANS, SUPT16H, EPHB1, SC5D, DSTYK, TTLL12,
SECISBP2L, MBNL1, MT-ND2, NADK, CHCT1, PDE11A, UGT1A6, QSOX1, CIZ1, VMP1, DYNLRB1, MBLAC1, MRPS15, LHX4, TMEM70, EXTL3, ASAP2, RAB8A, SLC35A4, TMEM9B, CDK2AP2, PRMT5, CDCA2, TSHR, PABPN1,
SCNN1A, PARD6B, IER2, C17orf75, ZNF774, RPS6KA2, KLF4, PSMG3, SMAD2, GCA, THAP5, LIMA1, MEAK7, SLC25A19, BFSP2, ERCC6, TSPEAR, TSPAN15, STAG2, GOLGA1, CAMSAP2, PYCR3, VTCN1, ZNF48, PPP1R12B,
TRIM41, MRPL53, RNASE4, KHNYN, USP32, TCTA, SP3, ENY2, SSBP2, TRIM33, VANGL1, TMEM131, TDRKH, RTBDN, MADD, CCDC107, TPM4, GRB2, PEX1, ADK, XXYLT1, GRPEL1, SNRPA, DNM1, NSD1,
AGAP1, KPNB1, CDS1, EEF1A1, CCDC112, MAML3, CHRM1, IDS, CBLN3, WBP1L, VLDLR, EIF2B5, CCNL1, CDKN1A, CIB2, ASAH1, CFL1, INTS2, CYB561D2, FOXA3, IRX5, TPH2, PLEKHO1, YWHAZ, ZSCAN2,
LDB1, ACBD5, VPS51, G3BP1, PGAM1, ZSCAN25, HGS, GTF2H3, GALNT10, POLG, RECQL5, RTF2, METTL23, RNF7, AKR1D1, UBA6, DNAJC2, BMF, IDI1, FGF9, PCF11, ID1, MYRFL, TTLL9, HMGB1,
TMEM14B, HACL1, STRN, FAM229B, RGS6, BLM, ALCAM, SYMPK, LRRC58, DYNC2I2, STX10, POLD4, WDR45B, SLC27A2, KLF6, SAMD4A, SAYSD1, NUMA1, PARD3B, RABGGTA, DCUN1D4, HCCS, RBPJ, RNF224, PARL,
STARD7, EFNA3, RBM48, ZNF668, TAS2R1, EGLN3, RRM2B, RPS6KA5, FREM2, UFSP1, TRIP12, HEATR6, ZNF140, IPO11, GMCL1, PPP4C, ESPN, PLA2G4B, NCOA3, ZNF217, ALKBH1, THAP7, FAXDC2, ATXN2L, PAXBP1,
DIMT1, PRMT6, ADIPOQ, BCL2L12, DYNC1I2, SLC27A5, TSSK3, ZCCHC7, MRPS23, RNF43, HSPBP1, ABI1, TMEM144, SAMD12, AP3S2, MRPS18C, ZNF181, RPS12, UQCRB, MAP2K7, CTNND2, LACTB, PFN2, ACOX1, NFE2L1,
TM2D3, ARRB1, IPPK, MYOF, METTL25, CEP15, DGKE, ADGRE2, KXD1, FRAT1, ARRDC3, NCAPG2, STK32C, CYCS, MPLKIP, H3C1, PPP4R3B, NOM1, GIPC2, PHF12, LYRM2, TMEM18, LSM14B, GPR137, ARL3,
DCLRE1B, LHX6, DHX9, NR1H3, VAPB, CYP1B1, HARS2, ZGPAT, WDPCP, CA8, ADCK5, RNFT1, B3GAT3, EPM2AIP1, CNN2, CLNS1A, VPS53, ADAP1, PLEKHG2, PPIL6, RETSAT, GGH, MT-ND6, ILF2, SLX9,
PA2G4, COQ7, C8G, VPS33A, NDUFC2-KCTD14, ADGRB3, NAA60, TSPAN4, CSNK2B, TSLIG2, C2orf81
